Organism: Sus scrofa
Source: Gene Ontology annotations
Aspect: biological process
Evidence codes: IEA electronic annotation

Genes annotated directly (1):
- PTPN3 (protein tyrosine phosphatase non-receptor type 3): involved in, IEA

Further genes annotated to more specific terms (2):
- CAV3 (caveolin 3)
- RANGRF (RAN guanine nucleotide release factor)

GO term: regulation of membrane depolarization during action potential
Any process that modulates the rate, frequency or extent of membrane depolarization during an action potential. Membrane depolarization is the process in which membrane potential changes in the depolarizing direction from the resting potential.
Identifier: GO:0098902
Parent terms: is a regulation of membrane depolarization
Regulates: regulates membrane depolarization during action potential
Child terms with annotated genes: regulation of membrane depolarization during cardiac muscle cell action potential (2)
